Organism: Homo sapiens
Source: Probes & Drugs

Targets (28):
- ABCB11 (ATP binding cassette subfamily B member 11): biochemical pActivity 5.19; cellular pActivity 5.19
- ABCG2 (ATP binding cassette subfamily G member 2 (JR blood group)): biochemical pActivity 5.5
- ABL1 (ABL proto-oncogene 1, non-receptor tyrosine kinase): biochemical pActivity 4.64
- AURKB (aurora kinase B): biochemical pActivity 5.7
- CDK2 (cyclin dependent kinase 2): biochemical pActivity 4.96
- CYP3A4 (cytochrome P450 family 3 subfamily A member 4): biochemical pActivity 5.77
- CYP3A5 (cytochrome P450 family 3 subfamily A member 5): biochemical pActivity 4.42
- EEF2K (eukaryotic elongation factor 2 kinase): inhibitor
- EGFR (epidermal growth factor receptor): cellular pActivity 5.04
- ERBB2 (erb-b2 receptor tyrosine kinase 2): inhibitor, antagonist; biochemical pActivity 8.0; cellular pActivity 6.68; drug target
- ERBB3 (erb-b2 receptor tyrosine kinase 3): biochemical pActivity 5.26
- ERBB4 (erb-b2 receptor tyrosine kinase 4): biochemical pActivity 7.27; cellular pActivity 6.72
- INSR (insulin receptor): biochemical pActivity 4.77
- KCNH2 (potassium voltage-gated channel subfamily H member 2): biochemical pActivity 6.0
- KMT2A (lysine methyltransferase 2A): biochemical pActivity 4.8
- MAP2K5 (mitogen-activated protein kinase kinase 5): biochemical pActivity 5.96
- MAP2K7 (mitogen-activated protein kinase kinase 7): biochemical pActivity 5.36
- MEN1 (menin 1): biochemical pActivity 4.8
- PDGFRB (platelet derived growth factor receptor beta): biochemical pActivity 5.07
- PI4KB (phosphatidylinositol 4-kinase beta): biochemical pActivity 6.03
- PIK3C2B (phosphatidylinositol-4-phosphate 3-kinase catalytic subunit type 2 beta): biochemical pActivity 6.17
- PIK3C2G (phosphatidylinositol-4-phosphate 3-kinase catalytic subunit type 2 gamma): biochemical pActivity 5.12
- REP: biochemical pActivity 4.55
- RET (ret proto-oncogene): biochemical pActivity 5.9
- RIPK2 (receptor interacting serine/threonine kinase 2): biochemical pActivity 5.44
- SLK (STE20 like kinase): biochemical pActivity 5.48
- SRC (SRC proto-oncogene, non-receptor tyrosine kinase): biochemical pActivity 5.46
- STK10 (serine/threonine kinase 10): biochemical pActivity 5.36

Compound: LAPATINIB
